# regulation of hematopoietic stem cell proliferation (GO:1902033)

Organism: Danio rerio
Source: FishEnrichr library GO Biological Process GeneRIF Predicted zscore
Set type: genes predicted for the term from their co-expression with genes already linked to it

Genes (43):
- aldh1a2 (aldehyde dehydrogenase 1 family, member A2)
- cd2ap (CD2 associated protein)
- cdh1 (cadherin 1, type 1, E-cadherin (epithelial))
- cebp1 (CCAAT/enhancer binding protein (C/EBP) 1)
- cebpa (CCAAT enhancer binding protein alpha)
- cfl1l (cofilin 1 (non-muscle), like)
- cnp (2',3'-cyclic nucleotide 3' phosphodiesterase)
- ctnna1 (catenin alpha 1)
- ctsk (cathepsin K)
- cxadr (CXADR cell adhesion molecule)
- cxcl18b (chemokine (C-X-C motif) ligand 18b)
- e2f1 (E2F transcription factor 1)
- edem1 (ER degradation enhancing alpha-mannosidase like protein 1)
- eif4ebp3l (eukaryotic translation initiation factor 4E binding protein 3, like)
- epcam (epithelial cell adhesion molecule)
- fn1a (fibronectin 1a)
- grhl3 (grainyhead like transcription factor 3)
- grna (granulin a)
- ifi30a (IFI30 lysosomal thiol reductase a)
- ippk (inositol-pentakisphosphate 2-kinase)
- irag2 (inositol 1,4,5-triphosphate receptor associated 2)
- irf3 (interferon regulatory factor 3)
- jupa (junction plakoglobin a)
- krt8 (keratin 8)
- lnx2b (ligand of numb-protein X 2b)
- mmp13a.1 (matrix metallopeptidase 13a, tandem duplicate 1)
- mmp14b (matrix metallopeptidase 14b (membrane-inserted))
- mpx (myeloid-specific peroxidase)
- myh9a (myosin, heavy chain 9a, non-muscle)
- plk4 (polo-like kinase 4 (Drosophila))
- plxnb2a.1 (plexin b2a, tandem duplicate 1)
- porcnl (porcupine O-acyltransferase like)
- ptbp1a (polypyrimidine tract binding protein 1a)
- rab8a (RAB8A, member RAS oncogene family)
- rnf213a (ring finger protein 213a)
- runx3 (RUNX family transcription factor 3)
- sdc4 (syndecan 4)
- spi1b (Spi-1 proto-oncogene b)
- stat6 (signal transducer and activator of transcription 6, interleukin-4 induced)
- tjp3 (tight junction protein 3)
- tlr5a (toll-like receptor 5a)
- tmprss4a (transmembrane serine protease 4a)
- tnfrsf1a (tumor necrosis factor receptor superfamily, member 1a)
